GO0051461 positive regulation of corticotropin secretion
Homo sapiens, miEAA, miRWalk GO mature

microRNAs (15):
hsa-miR-101-3p hsa-miR-125a-5p hsa-miR-125b-5p hsa-miR-128-3p hsa-miR-192-5p hsa-miR-199a-5p hsa-miR-215-5p hsa-miR-223-3p hsa-miR-26a-5p hsa-miR-26b-5p hsa-miR-330-5p hsa-miR-335-5p hsa-miR-346 hsa-miR-361-5p hsa-miR-93-5p
